# PMC3047785__F5

Organism: Homo sapiens
Source: Harmonizome dataset PFOCR Pathway Figure Associations 2024
Set type: pathway
Association: protein-pathway associations extracted from figures in published literature
Measurement: association by literature curation

CD28 signaling events (Pathway Figure Optical Character Recognition, )

Genes (10):
- BAD (BCL2 associated agonist of cell death)
- CD28 (CD28 molecule)
- CDC42 (cell division cycle 42)
- FLNA (filamin A)
- GRB2 (growth factor receptor bound protein 2)
- LCK (LCK proto-oncogene, Src family tyrosine kinase)
- MTOR (mechanistic target of rapamycin kinase)
- PDK1 (pyruvate dehydrogenase kinase 1)
- RAC1 (Rac family small GTPase 1)
- VAV1 (vav guanine nucleotide exchange factor 1)

Study: PMC3047785
Link: https://pfocr.wikipathways.org/figures/PMC3047785__F5.html
